Organism: Mus musculus
Source: MSigDB 2026.2.Mm, GO molecular function

Members (5):
Smarca5, Smarca2, Smarca1, Smarcad1, Smarca4

Set: GOMF_NUCLEOSOME_ARRAY_SPACER_ACTIVITY
nucleosome array spacer activity
Exact source: GO:0140750
